Gene list: Nucleotide GPCRs(Mus musculus)
Species: Mus musculus (genes given as human orthologs)
Database: Harmonizome dataset WikiPathways Pathways 2014
Link: http://www.wikipathways.org/instance/WP207_r69172
Set type: pathway

Genes (11):
ADORA1, ADORA2A, ADORA2B, ADORA3, LPAR4, LPAR6, LTB4R, P2RY1, P2RY2, P2RY4, P2RY6
